# ZNF229 (zinc finger protein 229)

Organism: Homo sapiens
Source: ChEA3 tissue library, adipose
Content: genes co-expressed with the factor in samples of this tissue

Co-expressed genes (300):
KBTBD6, SMIM13, SFXN1, SMG8, SEC23A, SIX4, TNPO1, SPATA31H1, TMEM184C, MINAR1, FSBP, FAF2, SRPRB, MINPP1, NUDT4B, NUDT4P2, ZNF497, POLR3B, HARBI1, ZNF425, SLC16A1, STARD4, DPY19L1, SPATA18, TNFRSF10B,
DNAI3, RAP1GDS1, TRIM37, COPB1, AEN, TIGAR, FKBP14, RDH11, CCNG1, RP11-598P20.3, SQLE, IARS1, ASCC3, ZNF286A, COL5A2, ALG2, ALDH18A1, LARS2, XXYLT1, COPB2, FAM171B, TP53RK, DNAAF2, OGFOD1, POPDC3,
INTS13, ULBP3, MAPK6, YME1L1, ABCE1, TMTC3, FAS, SNPH, ZNF132, NIPSNAP1, POLH, PIGN, PPAT, TRIM32, NSF, DCAF13, PRMT6, TMEM263, MSMO1, RARS1, TMX2P1, TMEM117, ZMAT3, PCDHGB4, NANP,
SMARCA1, CYP51A1, GPX8, DDX31, DDB1, BZW1P2, TBL2, ELOVL4, YIPF5, MORF4L2, GZF1, SSR1, PARS2, NIPA2, WASF1, B3GNT9, GSR, SAMD15, IBTK, GTPBP8, CAND1, UBFD1, KDM5B, PHTF1, NUDT11,
RRM2B, DDX20, HACD3, VANGL1, TWSG1, SLC39A9, FASTKD5, CDKN1A, RPL32P29, TRAF4, PTCHD4, SLC1A1, SNTB1, GXYLT2, C6orf120, CCDC134, ZFP69B, PANK1, THG1L, TPI1P2, GFM2, VEPH1, WDCP, PTPN13, METAP1,
TARS1, DEPDC7, MAGED4, OSTC, G3BP2, SPRTN, GPX7, PRORP, RPN2, MKRN2, RPP40, SRXN1, PRUNE2, SUGCT, IGF2BP3, ARSJ, P3H1, GALNT2, BAG2, PIGK, SLC31A1, ALG1, SEC61A1, HEATR6, ZNF214,
FOCAD, DZIP1, MARS2, CPS1, POLR3D, AP1S1, COA7, POGLUT2, SYNC, ACSL3, MSL3B, FADS2, HIF1A, HMGCR, ZSCAN23, HPS5, CARNMT1, PDIA6, GDF11, IL17RB, SSR3, FANCB, CDH10, CBX8, PCDHGA1,
GTPBP4, ZNF749, COQ2, SLC9A6, YARS2, POLR2B, CISD1, MED20, DIABLO, KIAA1586, ADAMTS12, FBXO10, ZNF45, CAPRIN1, MTFR1, ZNF416, TTI1, SELENOI, IGF2BP1, SLC39A6, CCT3, AASDH, EPRS1, SNAP47, CHPF2,
TCTN3, TRMT10C, LMAN1, GBE1, P4HA1, FOXD1, DUSP10, PRDX4, ENC1, HSPA8P4, SNRPN, TRIM5, CDK5, SLC25A15, NCDN, ZNF239, SLC35B2, PAFAH1B2, PUS3, SLC2A10, PANX1, ENOX1, IGF2BP2, SEC31A, GJD3,
ALDH1B1, TMED3, MME, MAGT1, ANO10, SLC7A11, TMED7, CCDC78, TLCD1, TXLNA, LRRC8D, ZNF485, NCAM2, SH3PXD2A, C5orf22, NAT14, ABCF2, ARSB, LRRC8E, TMEM39A, MAGED4B, COL3A1, CCDC43, KDM1A, DOLK,
DPCD, TLCD5, PGRMC1, RP11-463D19.2, TP53I3, FADS1, AARS2, TFB1M, ZKSCAN5, FKTN, USP35, MAP6D1, ZNF79, TIGD5, ZUP1, HMGCS1, SPOCK1, NCR3LG1, FKBP10, SUMF2, RTN4IP1, CDKN2A, ZSWIM3, VAX2, BLOC1S4,
ZNF610, RUVBL1, RP11-80H5.5, COPS8, USP32, TMEM97, ZNF565, AP4E1, HSPA13, AC084219.2, MSANTD4, SHLD3, SCRN1, OLAH, BBC3, RPN1, CTH, TPMT, ZNF771, B3GALT6, DHX32, PFKM, SPTY2D1, COPG1, HPS6
